Aspergillus parasiticus SU-1: curated Gene Ontology annotations
Source: UniProt-GOA
Evidence codes: EXP inferred from experiment; IDA direct assay; IMP mutant phenotype; IPI physical interaction; ISS sequence or structural similarity; TAS traceable author statement

aflatoxin biosynthetic process (biological process, GO:0045122)
- aflX (Oxidoreductase aflX): involved in, IDA PMID:16461654
- aflC (Norsolorinic acid synthase): involved in, IDA PMID:17086560
- aflT (Efflux pump aflT): NOT involved in, IMP PMID:15341913
- aflY (Oxidoreductase AflY): involved in, IMP PMID:16332900
- aflO (Demethylsterigmatocystin 6-O-methyltransferase): involved in, IDA PMID:10543813
- aflK (Versicolorin B synthase): involved in, IDA PMID:15932995; involved in, IDA PMID:14602595
- aflM (Versicolorin reductase 1): involved in, IDA PMID:26266881
- aflP (Sterigmatocystin 8-O-methyltransferase): involved in, IDA PMID:8434913
- aflA (Fatty acid synthase alpha subunit aflA): involved in, TAS PMID:15006741
- aflN (Cytochrome P450 monooxygenase aflN): involved in, IDA PMID:15771506
- aflQ (O-methylsterigmatocystin oxidoreductase): involved in, IDA PMID:21153813; involved in, IDA PMID:9835571; involved in, IMP PMID:22495451
- aflB (Fatty acid synthase beta subunit aflB): involved in, TAS PMID:15006741; involved in, IMP PMID:8572694
- aflV (Cytochrome P450 monooxygenase aflV): involved in, TAS PMID:15006741
- nadA (NADH-dependent flavin oxidoreductase nadA): involved in, IMP PMID:18486503
- aflJ (Versiconal hemiacetal acetate esterase): involved in, IMP PMID:15184162
- aflG (Averantin hydroxylase): involved in, IDA PMID:8368836
- aflU (Cytochrome P450 monooxygenase aflU): involved in, IMP PMID:15528514
- aflD (Norsolorinic acid ketoreductase): involved in, IDA PMID:10584035
- aflI (Averufin oxidase A): involved in, TAS PMID:15006741; involved in, IDA PMID:10806361
- aflW (FAD-binding monooxygenase aflW): involved in, TAS PMID:15006741
- aflH (5'-hydroxyaverantin dehydrogenase): involved in, IDA PMID:14602595
- aflF (Norsolorinic acid reductase B): involved in, TAS PMID:15006741
- aflL (Versicolorin B desaturase): involved in, IDA PMID:8368837; involved in, TAS PMID:15006741; involved in, IMP PMID:1339261
- aflE (Norsolorinic acid reductase A): involved in, TAS PMID:8593042

positive regulation of aflatoxin biosynthetic process (biological process, GO:1900179)
- atfB (Basic leucine zipper (bZIP) transcription factor atfB): involved in, IDA PMID:21808056
- aflR (Aflatoxin biosynthesis regulatory protein): involved in, IDA PMID:10216264
- aflS (Aflatoxin cluster transcriptional coactivator aflS): involved in, IDA PMID:12655397

5'-hydroxyaverantin dehydrogenase activity (molecular function, GO:0140396)
- aflH: enables, IDA (part of aflatoxin biosynthetic process; occurs in cytosol; has input (1'S,5'R)-5'-hydroxyaverantin; has output (S)-5'-oxoaverantin) PMID:14602595

O-methyltransferase activity (molecular function, GO:0008171)
- aflP: enables, IDA (part of aflatoxin biosynthetic process; has input dihydrosterigmatocystin) PMID:8434913

aflatoxin B synthase activity (molecular function, GO:0140399)
- aflQ: enables, EXP PMID:11996570

averantin hydroxylase activity (molecular function, GO:0140395)
- aflG: enables, IDA (part of aflatoxin biosynthetic process; has input (S)-averantin(1-); has output (1'S,5'R)-5'-hydroxyaverantin) PMID:8368836

carboxylic ester hydrolase activity (molecular function, GO:0052689)
- aflJ: enables, TAS PMID:15184162

cyclase activity (molecular function, GO:0009975)
- aflK: enables, IDA (part of aflatoxin biosynthetic process; occurs in cytosol; has input (S)-5'-oxoaverantin; has output (1'S,5'S)-averufin) PMID:14602595

demethylsterigmatocystin 6-O-methyltransferase activity (molecular function, GO:0047145)
- aflO: enables, IDA PMID:10543813

fatty acid synthase activity (molecular function, GO:0004312)
- aflA: contributes to, TAS (part of aflatoxin biosynthetic process; has output Hexanoyl-[acp]) PMID:15006741
- aflB: contributes to, TAS (part of aflatoxin biosynthetic process; has output Hexanoyl-[acp]) PMID:15006741

flavin reductase (NADH) activity (molecular function, GO:0036382)
- nadA: enables, IMP (part of aflatoxin biosynthetic process; occurs in cytosol; has output Aflatoxin G1) PMID:18486503

hydro-lyase activity (molecular function, GO:0016836)
- aflK: enables, IDA PMID:15932995; enables, IDA PMID:14602595

identical protein binding (molecular function, GO:0042802)
- aflC: enables, IPI with UniProtKB:Q12053 PMID:19847268

monooxygenase activity (molecular function, GO:0004497)
- aflX: enables, IDA PMID:16461654
- aflN: enables, IDA PMID:15771506
- aflQ: enables, IDA (part of aflatoxin biosynthetic process) PMID:21153813; enables, IDA (part of aflatoxin biosynthetic process; has input 8-O-methylsterigmatocystin; has output aflatoxin B1) PMID:9835571; enables, IDA (part of aflatoxin biosynthetic process; has output aflatoxin B2) PMID:9835571

norsolorinate anthrone synthase activity (molecular function, GO:0102973)
- aflC: enables, IDA (part of aflatoxin biosynthetic process; has input malonyl-CoA; has input Hexanoyl-[acp]; has output norsolorinic acid anthrone(1-)) PMID:17086560; enables, EXP PMID:18403714

norsolorinic acid ketoreductase activity (molecular function, GO:0140393)
- aflD: enables, IDA (part of aflatoxin biosynthetic process; has input norsolorinic acid anthrone(1-); has output (S)-averantin(1-)) PMID:10584035

oxidoreductase activity (molecular function, GO:0016491)
- aflX: enables, IMP (part of aflatoxin biosynthetic process) PMID:16461654
- aflY: enables, IDA PMID:16332900
- aflI: enables, TAS (part of aflatoxin biosynthetic process; has input (1'S,5'S)-averufin; has output versiconal hemiacetal acetate) PMID:15006741
- aflL: enables, TAS (part of aflatoxin biosynthetic process) PMID:15006741

oxidoreductase activity, acting on paired donors, with incorporation or reduction of molecular oxygen (molecular function, GO:0016705)
- aflN: enables, IDA PMID:15771506

oxidoreductase activity, acting on the CH-OH group of donors, NAD or NADP as acceptor (molecular function, GO:0016616)
- aflD: enables, IDA PMID:10584035
- aflH: enables, IDA PMID:14602595

protein homodimerization activity (molecular function, GO:0042803)
- aflK: enables, IDA PMID:15932995; enables, IDA PMID:14602595
- aflH: enables, IDA PMID:14602595

sterigmatocystin 7-O-methyltransferase activity (molecular function, GO:0047146)
- aflP: enables, IDA (part of aflatoxin biosynthetic process; has input sterigmatocystin; has output 8-O-methylsterigmatocystin) PMID:8434913

versicolorin B desaturase activity (molecular function, GO:0140398)
- aflL: enables, IDA (part of aflatoxin biosynthetic process; has input versicolorin B; has output versicolorin A) PMID:8368837

versicolorin B synthase activity (molecular function, GO:0046572)
- aflK: enables, IDA (part of aflatoxin biosynthetic process; occurs in cytosol; has input versiconal; has output versicolorin B) PMID:15932995; enables, EXP PMID:14602595; enables, EXP PMID:8784203

versicolorin reductase activity (molecular function, GO:0042469)
- aflM: enables, IDA (part of aflatoxin biosynthetic process; has input versicolorin A) PMID:26266881

versiconal hemiacetal acetate esterase activity (molecular function, GO:0140397)
- aflJ: enables, IDA (part of aflatoxin biosynthetic process; has input versiconal hemiacetal acetate; has output versiconal) PMID:15184162

cytoplasm (cellular component, GO:0005737)
- aflP: located in, EXP PMID:14722624

cytosol (cellular component, GO:0005829)
- aflK: is active in, IDA PMID:14602595; located in, TAS PMID:15932995
- aflM: is active in, IDA PMID:14722624
- aflP: is active in, IDA PMID:14722624
- nadA: is active in, IDA PMID:18486503
- aflH: is active in, IDA PMID:14602595

endosome (cellular component, GO:0005768)
- aflR: located in, EXP PMID:23342682
- aflS: located in, EXP PMID:23342682

fatty acid synthase complex (cellular component, GO:0005835)
- aflA: part of, IDA PMID:15006741
- aflB: part of, IDA PMID:15006741

nucleus (cellular component, GO:0005634)
- aflR: located in, EXP PMID:23342682
- brlA (C2H2 type master regulator of conidiophore development brlA): located in, ISS
- aflS: located in, EXP PMID:23342682

vacuolar lumen (cellular component, GO:0005775)
- aflD: is active in, IDA PMID:19217941

vacuole (cellular component, GO:0005773)
- aflP: located in, EXP PMID:14722624
- aflD: located in, EXP PMID:19217941
